# Mfsd14a

Organism: Mus musculus
Source: miEAA, miRTarBase mature

microRNAs (9):
mmu-miR-3069-3p, mmu-miR-3095-3p, mmu-miR-344d-3p, mmu-miR-344e-3p, mmu-miR-3572-3p, mmu-miR-410-3p, mmu-miR-466f-3p, mmu-miR-467f, mmu-miR-669f-3p
